Human adenovirus 5: curated Gene Ontology annotations
Source: UniProt-GOA
Evidence codes: EXP inferred from experiment; IDA direct assay; IEP expression pattern; IMP mutant phenotype; IPI physical interaction; ISS sequence or structural similarity

host cell cytoplasm (cellular component, GO:0030430)
- L3 (Pre-protein VI): located in, IDA PMID:14633984
- P03243 (E1B 55 kDa protein): is active in, IDA PMID:18614635; located in, EXP PMID:10211970

host cell nuclear matrix (cellular component, GO:0044204)
- PTP (Preterminal protein): located in, IDA PMID:8497057; located in, EXP PMID:8416372

host cell nucleus (cellular component, GO:0042025)
- P03255 (Early E1A protein): located in, IDA PMID:25194920; located in, IDA PMID:25210186
- L4 (Packaging protein 2): located in, IDA PMID:23388198; located in, EXP PMID:22944109; located in, IDA PMID:22944109
- L3: located in, IDA PMID:14633984
- PTP: located in, IDA PMID:3203379
- DBP (DNA-binding protein): located in, IDA PMID:2531277; located in, IDA PMID:25210186
- P03243: located in, EXP PMID:10211970; located in, EXP PMID:20861261
- POL (DNA polymerase): located in, IDA PMID:3203379; located in, ISS

viral capsid (cellular component, GO:0019028)
- L3: part of, IDA PMID:19782383
- L2 (Pre-histone-like nucleoprotein): part of, IDA PMID:19782383
- DBP: part of, IDA PMID:23388198
- IVa2 (Packaging protein 1): part of, IDA PMID:19782383
- L1 (Packaging protein 3): part of, IDA PMID:19782383

viral capsid, decoration (cellular component, GO:0098021)
- IX (Hexon-interlacing protein IX): located in, IDA PMID:25071205
- L1: located in, IDA PMID:25071205

viral capsid, fiber (cellular component, GO:0098022)
- L5 (Fiber protein): part of, IMP PMID:19782383

viral portal complex (cellular component, GO:0046798)
- IVa2: part of, IDA PMID:23388198

viral procapsid (cellular component, GO:0046729)
- L4: part of, IMP PMID:19782383
- L3: part of, IDA PMID:19782383

viral terminase, large subunit (cellular component, GO:0098009)
- L4: part of, IDA PMID:25954255

DNA-templated DNA replication (biological process, GO:0006261)
- POL: involved in, IDA PMID:8798669

lysis of host organelle involved in viral entry into host cell (biological process, GO:0039664)
- L3: involved in, IDA PMID:15681401; involved in, IDA PMID:20409568; involved in, IMP PMID:22516138

positive regulation of DNA replication (biological process, GO:0045740)
- DBP: involved in, IDA PMID:12502807

positive regulation of cell population proliferation (biological process, GO:0008284)
- P03255: involved in, IDA PMID:9054499

positive regulation of protein sumoylation (biological process, GO:0033235)
- P03255: involved in, IDA PMID:25210186

protein transport along microtubule (biological process, GO:0098840)
- L3: involved in, IDA PMID:20333243

regulation by virus of viral protein levels in host cell (biological process, GO:0046719)
- P03255: involved in, IDA PMID:25210186

regulation of RNA splicing (biological process, GO:0043484)
- L4: involved in, IDA PMID:17028184

regulation of protein localization (biological process, GO:0032880)
- P03255: involved in, IDA PMID:25210186

symbiont-mediated perturbation of host ubiquitin-like protein modification (biological process, GO:0039648)
- P03243: involved in, IDA PMID:14657032; involved in, IDA PMID:18614635

symbiont-mediated suppression of host antigen processing and presentation of peptide antigen via MHC class I (biological process, GO:0046776)
- P04494 (Early E3 18.5 kDa glycoprotein): involved in, IDA PMID:10227971

viral DNA genome packaging (biological process, GO:0019073)
- IVa2: involved in, IDA PMID:22811519
- L1: involved in, IDA PMID:22811519
- L4: involved in, IDA PMID:22811519; involved in, IMP PMID:22811519

viral DNA genome replication (biological process, GO:0039693)
- PTP: involved in, IDA PMID:15273278
- DBP: involved in, IDA PMID:9135160; involved in, IDA PMID:6297162
- POL: involved in, IDA PMID:8798669

viral DNA strand displacement replication (biological process, GO:0039687)
- PTP: involved in, IDA PMID:15273278
- DBP: involved in, IDA PMID:6297162

viral genome packaging (biological process, GO:0019072)
- L4: involved in, IDA PMID:25954255

viral life cycle (biological process, GO:0019058)
- L3: involved in, IEP PMID:22516138; involved in, IDA PMID:20333243; involved in, IDA PMID:22516138

viral release from host cell (biological process, GO:0019076)
- L3: involved in, IDA PMID:22516138

viral translational shunt (biological process, GO:0039704)
- L4: involved in, ISS

3'-5' exonuclease activity (molecular function, GO:0008408)
- POL: enables, IDA PMID:8798669

DNA binding (molecular function, GO:0003677)
- L2: enables, IDA PMID:24899200
- PTP: enables, IDA PMID:15273278
- DBP: enables, IDA PMID:9135160

DNA-binding transcription factor binding (molecular function, GO:0140297)
- P03255: enables, IPI with UniProtKB:Q6IBA2 PMID:16605275

SUMO ligase activity (molecular function, GO:0061665)
- P03243: enables, IDA PMID:20861261

double-stranded DNA binding (molecular function, GO:0003690)
- PTP: enables, IDA PMID:12799455

identical protein binding (molecular function, GO:0042802)
- DBP: enables, IDA PMID:8039495
- P04489 (Probable early E4 11 kDa protein): enables, IPI with UniProtKB:P04489 PMID:16501113; enables, IPI with UniProtKB:P04489 PMID:23063122

molecular adaptor activity (molecular function, GO:0060090)
- P03255: enables, EXP PMID:19651603

molecular sequestering activity (molecular function, GO:0140313)
- P03255: enables, EXP PMID:19651603; enables, EXP PMID:27699893

protein binding (molecular function, GO:0005515)
- P06498 (Early E3B 14.6 kDa protein): enables, IPI with UniProtKB:P42224-1 PMID:24335311
- P03255: enables, IPI with UniProtKB:Q09472 PMID:10330164; enables, IPI with UniProtKB:Q92793 PMID:10347196; enables, IPI with UniProtKB:Q15326 PMID:10734313
- L2: enables, IPI with UniProtKB:P06748 PMID:17602943
- P03246 (E1B protein, small T-antigen): enables, IPI with UniProtKB:P30429 PMID:9742122
- P03243: enables, IPI with UniProtKB:P49959 PMID:17428914; enables, IPI with UniProtKB:F1M589 (occurs in nucleus) PMID:20639899; enables, IPI with UniProtKB:P29590 (occurs in nucleus) PMID:20639899
- P04489: enables, IPI with UniProtKB:P29590-3 PMID:16501113

single-stranded DNA binding (molecular function, GO:0003697)
- PTP: enables, IDA PMID:12799455
- DBP: enables, IDA PMID:8039495

ubiquitin-like ligase-substrate adaptor activity (molecular function, GO:1990756)
- P03243: enables, IDA (has input UniProtKB:P49959; has input UniProtKB:P04637) PMID:18614635

zinc ion binding (molecular function, GO:0008270)
- DBP: enables, IDA PMID:8039495
